Epithelial cells
Homo sapiens, xCell

Signature 1 from ENCODE (9):
- AP1M2 (adaptor related protein complex 1 subunit mu 2)
- B3GNT3 (UDP-GlcNAc:betaGal beta-1,3-N-acetylglucosaminyltransferase 3)
- CBLC (Cbl proto-oncogene C)
- HES2 (hes family bHLH transcription factor 2)
- PRSS8 (serine protease 8)
- RAB25 (RAB25, member RAS oncogene family)
- S100A14 (S100 calcium binding protein A14)
- SFN (stratifin)
- TACSTD2 (tumor associated calcium signal transducer 2)

Signature 2 from ENCODE (21):
LAD1, GRB7, TUFT1, LAMA5, PRSS8, TBC1D2, SH2D3A, S100A14, HES2, SFN, AP1M2, TMEM40, SEMA3F, IER3, RAB25, RHOD, FLNB, SLC10A3, CNKSR1, SOX15, B3GNT3

Signature 3 from ENCODE (85):
GJB3, PPP1R13L, ETHE1, JUP, S100A14, SPINT1, TMPRSS4, LAMA5, SH2D3A, TBC1D2, TMEM40, HBEGF, AP1S1, SFN, LIMK2, GLTP, TNFRSF21, FLNB, PI3, DOK4, TAPBP, ST14, IRF6, CDC42EP2, FST,
MST1R, SLC12A4, EXT2, TACSTD2, IER3, PRSS8, XYLT2, ZFYVE21, HES2, TFCP2L1, CELSR1, GJB5, CORO2A, PRRG2, RPS6KA4, BTG2, ADAM15, FBXL18, TUFT1, SMAGP, AP1M2, PDLIM1, SLC10A3, BIK, ZBED2,
SEMA3F, TNFRSF10B, EPPK1, C1orf116, RHBDF2, SOX15, SHC1, PLAGL2, GSDME, EFNB1, DSG3, STXBP2, CNKSR1, RELB, SSH3, FGFBP1, LRRC8E, RAB25, PIP4K2C, F3, GRB7, LAD1, CHAC1, AXIN1, TNK1,
NR2F6, A4GALT, RHOF, RHOD, TNFSF9, EVPL, ARHGEF18, FGD6, PORCN, B3GNT3

Signature 1 from FANTOM (17):
- ITGB6 (integrin subunit beta 6)
- ITGB4 (integrin subunit beta 4)
- MPZL2 (myelin protein zero like 2)
- SH2D3A (SH2 domain containing 3A)
- LAD1 (ladinin 1)
- SFN (stratifin)
- LSR (lipolysis stimulated lipoprotein receptor)
- G0S2 (G0/G1 switch 2)
- KRT7 (keratin 7)
- LAMA3 (laminin subunit alpha 3)
- LAMB3 (laminin subunit beta 3)
- RAB25 (RAB25, member RAS oncogene family)
- SPINT1 (serine peptidase inhibitor, Kunitz type 1)
- DSC2 (desmocollin 2)
- THBD (thrombomodulin)
- CLDN4 (claudin 4)
- AP1M2 (adaptor related protein complex 1 subunit mu 2)

Signature 2 from FANTOM (45):
- TACSTD2 (tumor associated calcium signal transducer 2)
- LAD1 (ladinin 1)
- KRT7 (keratin 7)
- PRSS8 (serine protease 8)
- TSPAN1 (tetraspanin 1)
- RAB25 (RAB25, member RAS oncogene family)
- EVPL (envoplakin)
- KRT17 (keratin 17)
- EPS8L1 (EPS8 signaling adaptor L1)
- ITGB4 (integrin subunit beta 4)
- EFNA1 (ephrin A1)
- MPZL2 (myelin protein zero like 2)
- S100A2 (S100 calcium binding protein A2)
- THBD (thrombomodulin)
- SH2D3A (SH2 domain containing 3A)
- DSC2 (desmocollin 2)
- PCDH1 (protocadherin 1)
- RAB3D (RAB3D, member RAS oncogene family)
- PPP1R13L (protein phosphatase 1 regulatory subunit 13 like)
- RAB11FIP1 (RAB11 family interacting protein 1)
- EGFR (epidermal growth factor receptor)
- LAMA3 (laminin subunit alpha 3)
- SLC35F2 (solute carrier family 35 member F2)
- ITGB6 (integrin subunit beta 6)
- LSR (lipolysis stimulated lipoprotein receptor)
- C1orf116 (chromosome 1 open reading frame 116)
- AP1M2 (adaptor related protein complex 1 subunit mu 2)
- G0S2 (G0/G1 switch 2)
- FERMT1 (FERM domain containing kindlin 1)
- HMGA2 (high mobility group AT-hook 2)
- SPINT1 (serine peptidase inhibitor, Kunitz type 1)
- ADM (adrenomedullin)
- ST14 (ST14 transmembrane serine protease matriptase)
- DAPP1 (dual adaptor of phosphotyrosine and 3-phosphoinositides 1)
- LLGL2 (LLGL scribble cell polarity complex component 2)
- LAMB3 (laminin subunit beta 3)
- SFN (stratifin)
- PTGES (prostaglandin E synthase)
- ALS2CL (ALS2 C-terminal like)
- ANGPTL4 (angiopoietin like 4)
- PPL (periplakin)
- CLDN4 (claudin 4)
- RAP1GAP2 (RAP1 GTPase activating protein 2)
- SCNN1A (sodium channel epithelial 1 subunit alpha)
- PDGFB (platelet derived growth factor subunit B)

Signature 3 from FANTOM (23):
AP1M2 CLDN4 DSC2 EHF ELF3 G0S2 ITGB4 ITGB6 KRT6A KRT7 LAD1 LAMA3 LAMB3 LSR MPZL2 PTGES S100A14 SCEL SFN SH2D3A SLPI ST14 TGFA

Signature 1 from HPCA (9):
SLPI, S100A14, TACSTD2, SFN, PRSS8, RAB25, AP1M2, CBLC, F3

Signature 2 from HPCA (9):
- S100A14 (S100 calcium binding protein A14)
- PRSS8 (serine protease 8)
- STXBP2 (syntaxin binding protein 2)
- SLPI (secretory leukocyte peptidase inhibitor)
- F3 (coagulation factor III, tissue factor)
- CBLC (Cbl proto-oncogene C)
- AP1M2 (adaptor related protein complex 1 subunit mu 2)
- SFN (stratifin)
- RAB25 (RAB25, member RAS oncogene family)

Signature 3 from HPCA (19):
AP1M2, APOBEC3C, B3GNT3, CBLC, F3, FLNB, HES2, NQO1, PRSS8, RAB25, RASSF7, RIPK4, S100A14, SDC4, SFN, SH3BP1, SLPI, STXBP2, TACSTD2
